microRNA set: MIB2
Species: Homo sapiens
Database: miEAA, miRTarBase mature

microRNAs (12):
- hsa-miR-1237-5p
- hsa-miR-1909-3p
- hsa-miR-3195
- hsa-miR-335-5p
- hsa-miR-423-3p
- hsa-miR-4488
- hsa-miR-4697-5p
- hsa-miR-4787-3p
- hsa-miR-6722-3p
- hsa-miR-6798-5p
- hsa-miR-6805-5p
- hsa-miR-6886-5p
